# m2 part of nucleus parabrachialis pigmentosus

Organism: Mus musculus
Source: Enrichr library Allen Brain Atlas
Set type: genes expressed above or below the brain average in a brain structure
Resource: http://www.brain-map.org/

Up-regulated or higher (301):
A1bg, Dcc, Abhd10, Acaca, Actn2, Adgra3, Adgrv1, Aida, Akr1b1, Aldh1a1, Alpk3, Alx1, Ankrd34a, Ankrd34b, Anxa4, Apba1, Arl10, Atp6v1g1, Aurka, Bard1, Bbs5, Bcl2, Bend3, Bpnt1, Brca2,
C15ORF48, C19ORF53, C2cd4c, Cabp4, Cadps2, Cand2, Carmil3, Casp9, Casr, Cast, Ccdc138, Ccdc158, Ccdc78, Ccdc8, Ccdc89, Cd180, Cdc6, Cdkn1b, Cds2, Cebpg, Cep170, Cep70, Cept1, Cfb, Chaf1a,
Chaf1b, Chchd1, Chchd4, Chrdl1, Chrm5, Chrna1, Chrna3, Chrna5, Chrnb3, Cish, Clrn3, Clybl, Cmbl, Cntnap4, Col11a1, Col19a1, Commd2, Cpne1, Cpxm1, Crebzf, Crhbp, Cryba2, Crybg2, Ctnna1, Ctnna3,
Cwf19l2, Cys1, Cyth1, Dbx1, Dcp1b, Ddc, Ddx3x, Dennd2c, Dennd3, Dhps, Dhx34, Dlgap5, Dlk1, Dna2, Dnajc25, Dnmt3b, Dntt, Dpysl5, Drd2, Ebi3, Ebpl, Eef1e1, Eif2b3, Eml2, En1,
En2, Epcam, Eri1, Faf2, Fah, Fam184a, Fdft1, Fem1b, Fibin, Fmnl3, Foxa1, Fth1, Fzd2, G6pc3, Galc, Gask1a, Gch1, Get1, Ggct, Ghr, Ghsr, Glb1, Gli1, Glra3, Glyctk,
Gnat2, Grb10, Grtp1, Gucy2c, Hacd1, Hgd, Hoxb2, Hoxd8, Hspa13, Id1, Idh1, Ido1, Ifit1, Igf2r, Igsf10, Il2rg, Il36b, Ino80c, Insig1, Isl2, Itih1, Kank4, Kbtbd2, Kcnd3, Kcng3,
Kcnh8, Kcnip4, Klhl1, Lancl3, Lclat1, Lin28b, Lin9, Lix1, Lpcat1, Lpl, Lrrc3b, Lrrc55, Lrrc69, Lrrfip1, Ltbp1, Maob, Mapk1ip1l, Mboat1, Mc3r, Mcm8, Mcts1, Mfsd2b, MMP23B, Mospd2, Mospd3,
Mpo, Mpzl3, Mtx2, Nags, Ndufaf2, Nhlrc1, Nol7, Nrarp, Nsun6, Nt5e, Ntf3, Ntn1, Ntsr1, Nyx, Odf4, Or4d5, Or4q3, Or52h1, P2ry13, Palmd, Pappa, Pax3, Pax7, Pcdha2, Pcdhga2,
Pdilt, Pgm1, Pkd1l2, Plb1, Plpp5, Pnoc, Ppm1n, Ppp4c, Prr5l, Prss50, Ptar1, Ptcra, Ptger4, Ptpn11, Ptpru, Qprt, Rad51c, Rai14, Rbms3, Reg3a, Ret, Rgn, Rit2, Rnf135, Rnf222,
Ropn1l, Rpp40, Rragb, RSPH3, Sack1d, Scn7a, Scrg1, Sdad1, Sdc2, Sec24a, Selp, Sema6d, Serpina11, Serpini2, Sertad4, Sgcd, Sgcz, Sgo2a, Shcbp1, Sirt4, Slc10a4, Slc17a8, Slc18a2, Slc1a4, Slc25a13,
Slc38a10, Sat2, Slc46a2, Slc6a3, Slc6a4, Smpx, Smtnl2, Spen, St6gal2, Stat6, Sufu, Syce3, Syt17, Tacr3, Tada2b, Tarm1, Tbc1d10c, Tbc1d4, Tcp11l1, Teddm1a, Tfap2d, Tfpi, Timcc, Tm4sf20, Tm9sf4,
Tmem209, Tmem62, Tmem89, Tpd52, Tph2, Tpo, Trhr, Trip11, Trpc6, Twist2, Uap1l1, Ubr4, Uck1, Vash2, Vcl, Vipr2, Vit, Wdr25, Wnt5a, Xpc, Xrcc3, Zfp551, Zfp618, Zfp628, Zmpste24,
ZNF395

Down-regulated or lower (300):
Atp8b3 Izumo1r Msc Islr2 Plscr4 Krt27 Adgrg6 Actl7a Proz ZNF7 Catsperg2 Kif15 Nhlrc3 Nab2 Cenpp Mesp1 Acr Ninl Kif6 Lmnb1 Spin4 Il7 Htra1 Orc4 Sack1a
Nek11 Atp6v1g3 Atp4b ZNF469 Acp3 Fam98a Txk Pdzd2 Dixdc1 Habp2 Trip6 Dolk Usp47 Fbxo46 C4ORF47 Gng10 CYP4A22 Clpb Drc5 Tbc1d2 Asgr2 Adam2 Sqor Ttpa Ucma
Adamts16 Atf1 Adamts14 Dcaf1 Arl5b Kcnk18 Trat1 Kcnv1 Pramel13 Atp6v1e2 Cyp20a1 Nek3 Metap2 Slc9a3 Tmem134 Dnaaf5 Sephs2 Prr3 Nkd1 Ints6 Serpinc1 Zfp426 Eras Tbxa2r Plekha4
Gkn2 Cdyl Nasp Hlf Ccdc7a Homer3 Psmd8 Ints5 Rpia Tmem131 Ddx3y Frat2 Hsf1 Fgfr3 Rapgef6 Rab4b Nfkbiz Lsr Unc13d Crls1 Spata22 Oas3 Trappc1 Crtc1 Spp2
Map3k15 Ms4a2 Cnfn Adam21 Galr3 Slc37a3 Glb1l2 Glmn Il18rap Harbi1 Arl13b Srsf9 Rexo1 Celf5 Or51d1 Ly6d Arl14 ZNF420 Sntn Cldn6 Hdhd5 Rnf5 Gtf2a1 Neurl3 Kcnmb1
SLCO6A1 Fcna Ccdc121 Sgpp2 Mylpf S100a13 Ctsw Zfp608 Rspo4 Slc10a2 Rnf20 Zfp287 Clec4g Ribc1 Lnx1 Sars2 C1ORF112 Adamts13 Pebp4 Bcl2l11 Mob3c Slc10a7 Tmem215 Xpa KIAA0586
Bfar REG1B Slc41a2 Cenpt Foxi3 Ptch1 Cdkl3 Cstf1 Ap4s1 Slc25a47 Ggn Foxs1 Trim42 Ppdpf Neurod4 Mllt10 Mrgprx3-ps Ccdc39 C1ORF146 Sec24d Otos Cabyr Lta Fam76b Il23a
Ttc24 C11ORF68 Txndc12 Ncr1 Lyl1 Erp27 Lactb Runx1t1 Cln6 C1ORF106 Prkd3 Mapk14 Jazf1 Slc10a5 Adora1 Cenpk Odad2 Tbccd1 Npb Hsd3b2 Rbfox1 Krt36 Pudp Tmem236 Bag4
Zfp580 Mapk15 Jmjd6 Iqcg Gmppb Mpl Fam107a Slc33a2 Krt20 Zdhhc18 Itprip Fabp6 Slc39a2 C1ORF111 C9ORF173 C10ORF128 LOC728763 Hivep3 Foxr2 Smad2 Arl13a Adam18 Clcnkb Ccdc57 Noc4l
Cox18 Gdf3 Mtr Mrpl41 C9ORF50 Rpl7l1 Mos Calhm4 Cox7a1 Spock1 Hif1an Slc4a1ap Sstr3 Ndufb11 Sack1c Klf8 Rbm44 Klk10 Fndc3b Lipc Satl1 Gins2 Nfam1 Eif2a Armc3
Epc2 Mafb Slc17a7 Shc4 Lcmt2 Slc17a5 Nat14 Dscc1 Ndp Cyth2 Atp10a Ppp1r42 Shbg C11ORF49 Cdh17 Sorbs1 Slc2a8 Pus3 Ctu1 Myh3 Sra1 Rev1 Ca7 Ppp3ca Map3k14
Tmem129 C1ORF123 Zdhhc24 Acadm C9ORF117 C7ORF25 Rgr Gstk1 Ermap C1ORF210 Cytip Btbd2 Rasa3 Tex101 Mak16 Rangrf Limk1 Nck1 Fxyd4 Isg20l2 Dbf4 Jund Vamp7 Or51f2 Krt34
